Gene list: stattic
Species: Homo sapiens
Database: Harmonizome dataset CTD Gene-Chemical Interactions
Link: http://ctdbase.org/detail.go?type=chem&acc=C517409
Set type: chemical
Association: gene-chemical associations by manual literature curation
Measurement: association by literature curation

Genes (11):
BCL2, EGF, PSMB1, PSMB2, PSMB3, PSMB4, PSMB5, PSMB6, PSMB7, STAT1, STAT3
